MP:0000872 abnormal cerebellum external granule cell layer morphology
Mus musculus, Enrichr library MGI Mammalian Phenotype 2017

Set type: genes associated with a phenotype

Genes (38):
Ass1 Astn1 Atoh1 Bdnf Cacna1a Cadps2 Casp3 Ccnd2 Cend1 Cxcr4 Dner Egfr Fbxo41 Foxp2 Gas1 Gpr37l1 Kcnj6 Lgi1 Mid1 Myh10 Neurod4 Neurog2 Nr1d1 Pex2 Plcb4
Plxnb2 Pura Reln Rora Rpl27a Scn8a Serpine2 Shh Sun1 Tbata Thra Tmem176b Unc5c
